cd1b
Homo sapiens, Harmonizome dataset GeneRIF Biological Term Annotations

CD1b molecule. This gene encodes a member of the CD1 family of transmembrane glycoproteins, which are structurally related to the major histocompatibility complex (MHC) proteins and form heterodimers with beta-2-microglobulin. The CD1 proteins mediate the presentation of primarily lipid and glycolipid antigens of self or microbial origin to T cells. The human genome contains five CD1 family genes organized in a cluster on chromosome 1. The CD1 family members are thought to differ in their cellular localization and specificity for particular lipid ligands. The protein encoded by this gene localizes to late endosomes and lysosomes via a tyrosine-based motif in the cytoplasmic tail, and requires vesicular acidification to bind lipid antigens. [provided by RefSeq, Jul 2008] (NCBI Entrez Gene Database, 910)

Set type: biological term
Association: gene-biological term associations from literature-supported statements describing functions of genes
Measurement: association by literature curation

Genes (8):
CD1A, CD1B, CD1C, CD1D, CD1E, CD209, PSAP, TLR2
